Organism: Homo sapiens
Source: Gene Ontology annotations
Aspect: biological process
Evidence codes: IMP mutant phenotype

Genes annotated directly (1):
- HDAC6 (histone deacetylase 6): involved in, IMP PMID:14675537

GO term: polyubiquitinated misfolded protein transport
The directed movement of misfolded polyubiquitinated proteins in a cell, including the movement of proteins between specific compartments or structures within a cell.
Identifier: GO:0070845
Synonyms: polyubiquitylated misfolded protein transport
Parent terms: is a misfolded protein transport; is a polyubiquitinated protein transport
